aquaporins
Homo sapiens, Harmonizome dataset GeneRIF Biological Term Annotations

Set type: biological term
Association: gene-biological term associations from literature-supported statements describing functions of genes
Measurement: association by literature curation

Genes (13):
AQP1, AQP11, AQP12A, AQP2, AQP3, AQP4, AQP9, GNA12, GNA13, MIP, RHOA, TBXA2R, TNF
